LHX3 (LIM homeobox 3)
Homo sapiens, ChEA3 tissue library, osteoblast

Content: genes co-expressed with the factor in samples of this tissue

Co-expressed genes (300):
TCEAL5, CRYBA1, LGALS7, APOC3, CTB-25J19.1, PRAP1, SIGLEC22P, TEX47, LGALS4, INSM2, OR5M13P, GSG1L2, PRSS29P, CTD-2396E7.7, LL22NC03-88E1.17, PKP4P1, OR7A15P, RAB28P1, GUCA2B, OR1E3, RP11-693I21.1, RPL19P18, RP11-759A9.2, ADAM2, IGLV6-57,
UBE2WP1, OR7E145P, HBA1, REM2, TUBB8P4, TMPRSS11E, RP11-583F24.3, UGT2B27P, RPS23P6, OR1D3P, CYP4F44P, RP11-515C16.1, UGT2B28, SYCE1L, GOLGA5P1, RP11-630H24.3, LCE1E, MTCO3P20, CETN1, SOX14, AC138623.1, BCRP6, DUXAP3, RP11-507F16.1, TRAPPC2P7,
TRBV7-7, AC009892.2, AC079907.1, AF228730.5, CTB-49A3.1, DHFRP2, FLT1P1, HMGN2P22, KRT18P43, LOC401913, MED13P1, MTND1P17, OR4A21P, RBMY1F, RHAG, RP11-104D21.2, RP11-10F11.3, RP11-12N13.2, RP11-191L9.5, RP11-368M16.8, RP11-393B14.2, RP11-399L7.3, RP11-424I3.1, RP11-463J7.3, RP11-488I4.2,
RP11-812E19.13, RPL12P5, RPSAP65, ELOCP12, ELOCP6, VN1R65P, RP11-496B10.1, MTCYBP29, OSBPL9P4, RP11-158I3.1, TRAJ42, OR51A8P, ZNF965P, IL23R, AC009541.1, RP11-98P2.1, TRAJ16, HMX2, MARK2P5, BCL9P1, IGHV1-3, RP11-690D19.1, FAM30B, FRG2IP, OR4A5,
OR4C7P, RP11-3K16.1, RP11-639F1.2, RBMY1J, RP11-427E4.1, GU182352.1, PNLIPRP2, LCE1C, GSTA9P, RP11-107P7.6, RNF19BPY, MTCO2P31, OR6C64P, RP1-101K10.4, DEFB4B, RP11-134L4.2, SSX2, RP11-358D17.1, RP11-404F10.5, RP11-432M8.9, AC006326.3, DEFB105A, AC073476.1, LRRC26, KRT126P,
RP5-1128N12.2, AC004022.8, RP11-10G12.1, RP11-247I13.6, CTB-70D19.1, RP11-229C3.4, RP11-263C16.2, RP11-580P21.1, OR2T35, RP11-321E2.8, RP11-321E2.9, CTD-2037K23.1, AC007969.5, TEX13D, OR4C48P, CFAP141, OR4F15, MYT1, AC010412.1, AC022405.1, AMMECR1LP1, OR2W5, CKS1BP7, RP11-521C20.1, OLFM3,
RPS3AP47, RPL23AP36, ZNF101P1, IGLV2-23, DEFB118, CTD-2014B16.1, RPA2P2, RP1-249H1.3, POTEM, KRTAP10-2, ZNF648, SNX18P23, RP11-476I15.6, C19orf81, GNGT2, OR2AK2, TRIM43B, RP11-613M5.2, MSMB, RP11-218F4.2, AC055733.1, RP11-508N22.6, MTATP6P9, RP11-716D19.1, RP3-344J20.3,
MLIP, RP11-169D4.3, MEIG1, SERPINA2, AC138517.5, RP11-662I13.1, RP11-603J24.7, TAAR4P, LYZL2, RP5-1055C14.6, CICP11, BORCS7-ASMT, PRR23C, KRTAP10-12, HNRNPH1P2, KRTAP4-4, GKAP1, CH17-124M20.1, SEMG2, FEM1AP3, RPL7P61, RP11-38C17.1, SATL1, OR7E156P, CLK3P2,
ACTR3BP2, RP11-270C12.3, LUZP6, KRT222, TARM1, GAPDHP51, AC090498.1, RLN2, C7orf33, RP11-210H10__A.1, KRT18P50, CTD-2651C21.3, RPL7P1, RP11-549A6.1, RPS27P15, RPS2P46, RP11-633G11.1, SLC22A10, GCNT1P5, RPSAP14, RBP7, RP11-134E15.2, UGT1A10, OTOP2, RPS24P8,
ADGRE1, U82671.8, CALHM6, ATP5MC1P4, TRIM60, HMGN2P31, CLPSL1, OR7C2, GPR149, LMX1A, PDYN, FAM24A, RAB44, RP13-726E6.2, RP11-398J16.1, CCL11, RP11-641C17.4, NPM1P30, RP11-83J16.1, CHCHD4P4, OR4F17, IL22RA2, RP11-345F18.1, AC006335.11, CEACAMP9,
PRAMEF33, WNT10A, OR1I1, RP11-1016B18.1, OTOL1, MED30, IGLVIV-66-1, PIGFP2, HBQ1, RP11-3L10.3, NEURL3, IGHD, RP11-123C21.1, KCNJ16, RP4-539M6.18, RPS23P1, PDE6C, ETF1P3, RIDA, PRYP3, AP001052.1, H3C8, SMARCE1P3, DNAJB5P1, GNA15,
DYNLT2B, POU2F3, ACYP1, AF013593.1, SNX18P14, B3GALT1, DNAJC19, MRPL15P1, RP11-33I11.3, RP5-1107A17.2, OTOS, AC073135.3, ANAPC10, SUMO2P17, TEX101, DRD5, LRAT, MTND2P8, TOPAZ1, BNIP3P27, RP1-190J20.2, HHATL, CRYBG2, IGFL1, RP11-108M9.5
